# E319

Organism: Homo sapiens
Source: Harmonizome dataset DGIdb Drug Targets 2026
Set type: drug
Association: protein-drug associations by data aggregation and curation
Measurement: association by data aggregation

Genes (11):
- CXCL8 (C-X-C motif chemokine ligand 8)
- RORC (RAR related orphan receptor C)
- PPARD (peroxisome proliferator activated receptor delta)
- ALOX15 (arachidonate 15-lipoxygenase)
- PPARG (peroxisome proliferator activated receptor gamma)
- ALDH1A1 (aldehyde dehydrogenase 1 family member A1)
- HSD17B10 (hydroxysteroid 17-beta dehydrogenase 10)
- GMNN (geminin DNA replication inhibitor)
- NFE2L2 (NFE2 like bZIP transcription factor 2)
- EHMT2 (euchromatic histone lysine methyltransferase 2)
- AR (androgen receptor)

Link: https://dgidb.org/results?searchType=drug&searchTerms=E319
